# 17683608-TableS2

Organism: Homo sapiens
Source: Harmonizome dataset GeneSigDB Published Gene Signatures
Set type: PubMedID
Association: gene-PubMedID associations by PubMedID of publication reporting gene signature
Measurement: association by data aggregation

Genes (677):
AARS1, AASS, ACP5, ACTB, ACVR2B, ADAM19, ADAT1, ADH5, ADIPOR1, ADK, AFDN, AGGF1, AHCTF1, AK2, AK4, AKAP12, AKAP8, ALG6, ALKBH2, ANKRD10, ANKRD11, ANKRD35, ANP32E, AP1AR, AP1S3,
AP5M1, API5, APPBP2, ARHGAP19, ARHGAP8, ARHGAP9, ARID1A, ARID3B, ARK2C, ARL5A, ARL5B, ARRDC4, ATAD3A, ATMIN, ATP1B1, ATP9A, AUNIP, B3GNT5, B3GNT7, BAZ2A, BCAS2, BDH1, BDP1, BEND3, BEND4,
BEX1, BEX2, BEX4, BLM, BOLA2, BRWD3, BTF3L4, BUB3, C1orf174, C9orf40, CAAP1, CALM3, CASD1, CBX7, CCDC117, CCDC184, CCDC9, CCL27, CCT3, CD2BP2, CDC14A, CDC25A, CDC42, CDC42BPG, CDC42SE2,
CDC6, CDC7, CDCA8, CDK11B, CDT1, CDYL, CECR2, CENPA, CENPE, CEP295, CEP85, CGN, CGNL1, CHCHD4, CHD1L, CHD7, CIAPIN1, CLDN6, CLN3, CLP1, CMTM8, CNBP, CNOT1, CNOT4, COA7,
COIL, COX11, COX7A1, CPXM1, CRIP1, CSNK2A2, CSRNP1, CTBP2, CTF1, CTH, CTHRC1, CUL4B, CXADR, CYB561, DAPK1, DBT, DCAF12L1, DCTPP1, DDC, DDT, DDX20, DDX46, DDX51, DEDD2, DENND2C,
DFFB, DGCR8, DGKK, DHCR24, DHCR7, DHDH, DHX38, DICER1, DKK3, DLC1, DMAC2, DMAP1, DMTN, DNAJC11, DNAJC21, DNMT3L, DNTTIP2, DOK2, DPF1, DRC8, DROSHA, DSP, DTWD2, DUSP12, DUT,
EBNA1BP2, EDRF1, EED, EEF1E1, EGLN3, EHHADH, EIF4E, EIF4EBP2, ELF3, ELOVL6, ELP5, EME1, EMID1, EML4, ENOPH1, EPB41L5, EPCAM, EPHA4, EPOP, ERCC8, ESRP2, ESYT3, ETL4, EXO1, EYA3,
FAF1, FAM169A, FAM89A, FASN, FASTKD3, FBXO15, FBXO42, FEM1B, FGD4, FHL1, FIGNL1, FIRRM, FKBP4, FMR1, FMR1NB, FOLR1, FOXJ3, FRMD4B, FSAF1, FUT4, FZD7, G3BP2, GAB1, GAR1, GARIN5B,
GATAD2A, GATD1, GCDH, GDPGP1, GGA2, GJB5, GK5, GLDC, GLUL, GMFG, GMNN, GNL2, GPATCH3, GPC3, GPN2, GPN3, GPRASP1, GRTP1, GRWD1, GSTA4, GSTCD, GSTM4, GTF2E2, GTF3C2, H19,
H2AC6, HBS1L, HDAC6, HELLS, HIC2, HK2, HLA-A, HMGB2, HMGN5, HNRNPD, HS3ST3B1, HSPA14, HSPBAP1, HUS1, HVCN1, ICAM1, ICOSLG, IGF2BP1, IGF2BP3, IGFBP4, IGSF23, IGSF9, IL33, IMP4, INAVA,
ING3, ING5, INO80E, IPO7, ISYNA1, ITGA6, IVD, IVNS1ABP, JADE3, JUP, KAZN, KBTBD8, KCNK6, KDM1A, KDM2B, KIF11, KIF22, KIF2C, KLF5, KLHDC3, KMT2B, KMT5B, KMT5C, KNOP1, KRT18,
KRTCAP3, L1TD1, L3MBTL2, LAD1, LARGE2, LARP4, LARP7, LCMT1, LIG1, LIG3, LIN28A, LIPT2, LLGL2, LOC728392, LPCAT1, LPL, LRP2BP, LRRC3, LRRC47, LSM3, LSM5, LSM6, LSR, LYAR, MAGEB16,
MAGEH1, MAGOH, MANBA, MAP3K1, MAP4K1, MAP7, MARCKSL1, MATR3, MBTPS2, MCL1, MCM2, MCMBP, MDK, MED12L, MED25, MED8, MED9, METAP1, MFSD2A, MIF4GD, MIGA1, MIR126, MKRN3, MLH3, MPHOSPH10,
MPHOSPH6, MPZL2, MPZL3, MREG, MRPL19, MRPL20, MRPL46, MRPS11, MRPS12, MRTO4, MSH2, MTCL1, MTERF3, MTF1, MTF2, MTFP1, MTG1, MTMR14, MTMR4, MTMR7, MTR, MTSS1, MTUS1, MYBL2, MYCBP,
MYCN, MYH7, N4BP2, NAA25, NAF1, NAPRT, NARS2, NASP, NCOA3, NECTIN2, NFATC2IP, NFKBIB, NGRN, NHP2, NIP7, NKAPD1, NMB, NME3, NOC4L, NOL8, NOL9, NOLC1, NPL, NR4A1, NR6A1,
NRAS, NRF1, NRK, NSD1, NSMCE4A, NTF4, NUDC, NUP160, NUP62, NUP98, NXF3, OCLN, ORC1, ORC6, OTUD4, PAF1, PAGR1, PALB2, PARD6B, PAWR, PAXIP1, PCGF2, PCGF6, PCNT, PDCD2L,
PEG3, PEX10, PFKFB1, PHF3, PIGA, PIGH, PIGO, PITHD1, PKP4, PLAGL1, PLEKHA1, PLEKHF2, PLK1, PNPO, PNPT1, PNRC2, POLD1, POLD3, POLR2H, POLR3C, POLR3E, POLR3G, POP5, POU5F1, PPA1,
PPAT, PPP1R14A, PPP1R1A, PPP1R42, PPP2R2D, PPP5C, PPRC1, PRAG1, PRAMEF12, PRCP, PRDM2, PRICKLE1, PRKCZ, PRMT1, PRMT6, PRPF3, PRPF38A, PRUNE1, PSMA1, PSMC4, PSMD13, PSTK, PTCH1, PTCH2, PTDSS2,
PTOV1, PTPN6, PUM1, RAB11FIP1, RAB17, RAB3IP, RAB4A, RABGGTB, RAD17, RAD54L, RAPGEF5, RASL11B, RASSF7, RBM3, RBM34, RBPMS, RBX1, RCC1, REEP6, RFFL, RHBDF2, RHPN2, RIF1, RIMS2, RINL,
RIPK4, RLIM, RNF44, RNPC3, ROR1, RPL11, RPL14, RPP25, RPS3, RPS4Y2, RPS6KA1, RPS6KA6, RPS9, RRP8, RTN2, RUNDC3B, RUVBL2, RWDD2A, RYBP, SACK1E, SALL1, SALL4, SARS2, SCYL1, SEH1L,
SEMA4B, SEPHS2, SETD1A, SETD4, SETDB1, SF3B3, SGF29, SHMT1, SHQ1, SHROOM2, SHROOM3, SHTN1, SIGIRR, SINHCAF, SLC16A1, SLC16A6, SLC1A3, SLC1A5, SLC25A13, SLC25A15, SLC25A38, SLC29A2, SLC2A1, SLC2A3, SLC37A1,
SLC38A1, SLC39A10, SLC39A4, SLC44A4, SLC6A15, SLC71A1, SLC7A5, SMAGP, SMARCAD1, SMG1, SMIM10L2A, SNHG3, SNIP1, SNORD14D, SNORD34, SNRNP40, SNRNP48, SNRPA1, SOD1, SP4, SPHK2, SPINT2, SPNS1, SPRY2, SRM,
SRSF4, ST14, STK38L, STX3, STXBP2, SUMO3, SUV39H2, SWT1, SYDE2, SYF2, SYMPK, SYNE4, SYNPO2L, SZRD1, SZT2, TAB3, TACC2, TAF1C, TAF5, TAF5L, TAF7, TAMM41, TARBP2, TBC1D16, TBX20,
TCEAL1, TCF7L1, TCP11, TDG, TEAD2, TEK, TEX15, TEX30, TFCP2L1, TGIF2, THOC3, TIAL1, TIAM1, TIMCC, TIMELESS, TINF2, TJP1, TJP2, TLE1, TLE4, TLK2, TMA16, TMC4, TMEM161B, TMEM170A,
TMEM183A, TMEM69, TMEM88, TNPO1, TOMM20, TOMM40, TRAF4, TRIM25, TRIM27, TRIM28, TRIM33, TRIM6, TRIML1, TRMT10A, TRMT11, TRMT44, TRNT1, TRO, TSG101, TSLIG1, TSPAN13, TUBB2B, TUBGCP5, TUFM, TULP2,
TUT4, TWF2, TYW3, UBA2, UBALD2, UBAP2L, UBE2D3, UBE2J2, UBE2S, UBFD1, UCP2, UNG, UPP1, URB2, USP1, USP10, USP36, USP43, USP48, UTP15, VILL, VRK3, WBP11, WDR3, WDR73,
WDR77, WDR86, WEE1, XPO6, YAP1, YBX1, ZDHHC15, ZDHHC23, ZFP42, ZFP82, ZMYM1, ZNF22, ZNF280B, ZNF35, ZNF443, ZNF473, ZNF566, ZNF574, ZNF583, ZNF644, ZNF667, ZNF689, ZNF691, ZNF7, ZNHIT3,
ZNRF2, ZWINT

Study: PMID:17683608
Link: http://genesigdb.org/genesigdb/signaturedetail.jsp?signatureId=17683608-TableS2
